chenodeoxycholic acid
Homo sapiens, DSigDB

Evidence: text mining of abstracts

Genes named with it (17):
- ABCB11 (ATP binding cassette subfamily B member 11): PMID 21262925, 25006780, 21691112, 21691112, 21649640, 23091188
- BFAR (bifunctional apoptosis regulator): PMID 23189156, 21142112, 22472691, 23203270, 20104269, 21957312
- CDT1 (chromatin licensing and DNA replication factor 1): PMID 22414767, 20048746, 24370495, 24370495, 24370495
- CFDP1 (chromatin remodeling protein CFDP1): PMID 21104094, 24174808, 21645175, 24836315, 23369332, 23001091
- COX8C (cytochrome c oxidase subunit 8C): PMID 22126372, 22365756, 22683342, 23518683, 24498423, 21596890
- CYP7A1 (cytochrome P450 family 7 subfamily A member 1): PMID 22365756, 20835427, 22683342, 24118394, 20351063, 20351063
- CYREN (cell cycle regulator of NHEJ): PMID 23417372, 23001091, 23755706, 23124517, 24442603, 24746394
- FGF19 (fibroblast growth factor 19): PMID 23189156, 22094603, 20691689, 23518683, 23518683, 20351063
- GCG (glucagon): PMID 22094603, 23365361, 23783097, 23783097, 23783097, 21039722
- GINS1 (GINS complex subunit 1): PMID 20373033, 24332653, 24332653, 23835330, 20949026, 20847296
- GYPE (glycophorin E (MNS blood group)): PMID 21649640, 22579593, 22579593, 22579593, 22579593, 22579593
- IL6 (interleukin 6): PMID 21431940, 23362950, 21055228, 21055228, 24047704, 21284943
- INS (insulin): PMID 24498423, 21736725, 19537927, 23783097, 20925019, 23835330
- SLC25A20 (solute carrier family 25 member 20): PMID 20511676, 21335546, 24498423, 21296199, 23000191, 23641669
- SLC52A2 (solute carrier family 52 member 2): PMID 20511676, 20511676, 22126372, 21291553, 23018617, 22561792
- TNF (tumor necrosis factor): PMID 21619550, 20847296, 21284943, 22948014, 22185916
- UGT2B11 (UDP glucuronosyltransferase family 2 member B11): PMID 22735174, 24295906, 21902813, 23756265, 21111425
